Organism: Danio rerio
Source: Gene Ontology annotations
Aspect: biological process
Evidence codes: IMP mutant phenotype

Genes annotated directly (8):
- kif22 (kinesin family member 22): acts upstream of or within, IMP PMID:22566537
- ubr3 (ubiquitin protein ligase E3 component n-recognin 3): acts upstream of or within, IMP PMID:27195754
- mfrp (membrane frizzled-related protein): acts upstream of or within, IMP PMID:34913948
- sox2 (SRY-box transcription factor 2): acts upstream of or within, IMP PMID:16603149
- sharpin (SHANK-associated RH domain interacting protein): acts upstream of or within, IMP PMID:20956555
- pomgnt1 (protein O-linked mannose N-acetylglucosaminyltransferase 1 (beta 1,2-)): acts upstream of or within, IMP PMID:32385361
- nsfa (N-ethylmaleimide-sensitive factor a): acts upstream of or within, IMP PMID:16875686
- rab11fip4a (RAB11 family interacting protein 4 (class II) a): acts upstream of or within, IMP PMID:16457799

Further genes annotated to more specific terms (157):
tdgf1, poc1b, med29, lmx1bb, plxna2, phactr4a, atxn7, atf4a, synj1, atoh7, znf503, tulp1b, lamb4, top2b, alx3, tcf7l1a, wnt11f2, gmds, eys, bcor, rx1, xirp1, dctn1a, tatdn1, dctn2,
pbx2, cacna2d4b, foxc1a, nkd1, pard3ab, pax6b, phactr4b, efnb2a, pikfyve, tln1, pitx2, prox1a, poc5, atp6v0e1, nid2a, abcb6a, cep290, ush2a, hdac1, ptch2, ift88, wrap73, dzank1, agtpbp1, hsf4,
gdf6a, alx1, egr1, tulp1a, cdhr1a, bcl6aa, crx, ift57, sema4aa, bco1, plxna1a, vangl2, nr2e3, apc, fgf8a, suv39h1a, irx1a, rpgrb, alcama, rax, ptch1, atp6v0ca, abhd12, ccnd1, mab21l2,
lhx1a, tapt1a, znf644a, gfap, vax2, gja3, ninl, adgrv1, bbs9, ush1c, fat1a, bmp7b, rnf2, epha4a, pax6a, cep76, gle1, mafba, axin1, lum, ift122, sigmar1, dnmt1, dusp26, adamtsl4,
med27, foxh1, ipo13b, shha, prkci, htr1fb, chd7, cdh2, tbx5a, hs6st2, fbn1, cpamd8, kif3b, tapt1b, sema6a, foxn4, znf644b, wfs1b, afap1l2, toporsa, neurod1, stat3, vax1, kif17, adamts10,
cdk5r1b, znf703, tdrd7a, tfec, bbs5, fgf3, meis1b, cacna2d4a, pals1a, sema6ca, ttll11, mib1, htr1fa, rx2, foxc1b, wfs1a, tbcd, rp2, adamts16, bbs4, dnmt3bb.2, reep6, tbx2b, insm1a, tdrd7b,
dctn1b, med24, rpgrip1, popdc1, sfrp1a, fn1a, prom1a

GO term: eye morphogenesis
The process in which the anatomical structures of the eye are generated and organized.
Identifier: GO:0048592
Parent terms: is a sensory organ morphogenesis; part of eye development
Child terms with annotated genes: eye photoreceptor cell differentiation (50); embryonic eye morphogenesis (37); post-embryonic eye morphogenesis (1); camera-type eye morphogenesis (133)
